Crohn disease
Homo sapiens, miEAA, MNDR precursor

microRNAs (541):
hsa-mir-642b, hsa-mir-582, hsa-mir-133a-1, hsa-mir-7-1, hsa-mir-181d, hsa-mir-345, hsa-mir-193b, hsa-mir-96, hsa-mir-218-2, hsa-mir-659, hsa-mir-186, hsa-mir-1224, hsa-mir-124-1, hsa-mir-1247, hsa-mir-505, hsa-mir-1297, hsa-mir-128-1, hsa-mir-655, hsa-mir-301b, hsa-mir-29c, hsa-mir-141, hsa-mir-188, hsa-mir-514a-1, hsa-mir-941-3, hsa-mir-1302-1,
hsa-mir-326, hsa-mir-30a, hsa-mir-516a-2, hsa-mir-671, hsa-mir-1469, hsa-mir-378h, hsa-mir-214, hsa-mir-320e, hsa-mir-1207, hsa-mir-194-2, hsa-mir-302f, hsa-let-7c, hsa-mir-519c, hsa-mir-550a-3, hsa-mir-34b, hsa-mir-518c, hsa-mir-9-1, hsa-mir-331, hsa-mir-24-1, hsa-mir-382, hsa-mir-518a-2, hsa-mir-9-3, hsa-mir-369, hsa-mir-124-3, hsa-mir-1301,
hsa-mir-1302-4, hsa-mir-938, hsa-mir-190b, hsa-mir-105-2, hsa-mir-325, hsa-mir-525, hsa-mir-641, hsa-mir-126, hsa-mir-583, hsa-let-7g, hsa-mir-608, hsa-mir-371a, hsa-mir-624, hsa-mir-509-1, hsa-mir-590, hsa-mir-199b, hsa-mir-148b, hsa-mir-598, hsa-mir-488, hsa-mir-19b-1, hsa-mir-569, hsa-mir-550a-1, hsa-mir-619, hsa-mir-572, hsa-mir-106b,
hsa-mir-181c, hsa-mir-136, hsa-mir-593, hsa-mir-1302-3, hsa-mir-564, hsa-mir-542, hsa-mir-208a, hsa-mir-1299, hsa-mir-874, hsa-mir-1258, hsa-mir-510, hsa-mir-135a-1, hsa-mir-210, hsa-mir-2355, hsa-mir-103b-1, hsa-mir-330, hsa-mir-520b, hsa-mir-1-1, hsa-mir-3148, hsa-mir-1249, hsa-mir-218-1, hsa-mir-1179, hsa-mir-224, hsa-mir-642a, hsa-mir-211,
hsa-mir-487a, hsa-mir-1266, hsa-mir-490, hsa-mir-491, hsa-mir-155, hsa-mir-521-1, hsa-mir-107, hsa-mir-592, hsa-mir-520g, hsa-mir-660, hsa-mir-567, hsa-mir-515-2, hsa-mir-323a, hsa-mir-451b, hsa-mir-26a-2, hsa-mir-95, hsa-mir-1302-2, hsa-mir-153-1, hsa-mir-1302-7, hsa-mir-484, hsa-mir-520c, hsa-mir-199a-1, hsa-mir-499a, hsa-mir-374a, hsa-mir-140,
hsa-mir-711, hsa-mir-199a-2, hsa-mir-149, hsa-mir-1290, hsa-mir-485, hsa-mir-1273c, hsa-mir-489, hsa-mir-182, hsa-mir-449a, hsa-mir-320b-2, hsa-mir-130b, hsa-mir-504, hsa-mir-518b, hsa-mir-3163, hsa-mir-378e, hsa-mir-320a, hsa-mir-500b, hsa-mir-1229, hsa-mir-196b, hsa-mir-638, hsa-mir-138-1, hsa-mir-1471, hsa-mir-135a-2, hsa-mir-216a, hsa-mir-421,
hsa-mir-185, hsa-mir-299, hsa-mir-3196, hsa-mir-151a, hsa-mir-143, hsa-mir-455, hsa-mir-198, hsa-mir-300, hsa-mir-372, hsa-mir-181b-2, hsa-mir-194-1, hsa-mir-23a, hsa-mir-154, hsa-mir-10a, hsa-mir-635, hsa-mir-424, hsa-mir-17, hsa-mir-526b, hsa-mir-30d, hsa-mir-103b-2, hsa-mir-21, hsa-mir-25, hsa-mir-1305, hsa-mir-320d-2, hsa-mir-342,
hsa-mir-138-2, hsa-mir-873, hsa-mir-346, hsa-mir-614, hsa-mir-492, hsa-mir-646, hsa-mir-522, hsa-mir-550b-1, hsa-mir-26b, hsa-mir-29b-1, hsa-mir-329-1, hsa-mir-452, hsa-mir-3186, hsa-let-7a-2, hsa-mir-365a, hsa-mir-575, hsa-mir-610, hsa-mir-411, hsa-mir-302a, hsa-mir-130a, hsa-mir-139, hsa-mir-520e, hsa-mir-1302-8, hsa-mir-16-1, hsa-mir-363,
hsa-mir-432, hsa-mir-324, hsa-mir-502, hsa-mir-658, hsa-mir-532, hsa-mir-2861, hsa-mir-378b, hsa-mir-376a-1, hsa-mir-508, hsa-let-7i, hsa-mir-487b, hsa-mir-450a-1, hsa-mir-29a, hsa-mir-384, hsa-mir-511, hsa-mir-718, hsa-mir-378g, hsa-mir-509-3, hsa-mir-1202, hsa-mir-320c-1, hsa-mir-519e, hsa-mir-101-2, hsa-mir-516a-1, hsa-mir-22, hsa-mir-515-1,
hsa-mir-1296, hsa-mir-1228, hsa-let-7d, hsa-mir-1293, hsa-mir-9-2, hsa-mir-498, hsa-mir-557, hsa-mir-99b, hsa-mir-1323, hsa-mir-132, hsa-mir-153-2, hsa-mir-145, hsa-mir-1245b, hsa-mir-215, hsa-mir-191, hsa-mir-26a-1, hsa-mir-942, hsa-mir-450a-2, hsa-mir-30c-1, hsa-mir-148a, hsa-mir-93, hsa-mir-378c, hsa-mir-7-3, hsa-mir-448, hsa-mir-3179-1,
hsa-mir-449b, hsa-mir-31, hsa-mir-15b, hsa-mir-627, hsa-mir-521-2, hsa-mir-493, hsa-mir-539, hsa-mir-101-1, hsa-mir-206, hsa-mir-202, hsa-mir-15a, hsa-mir-222, hsa-mir-3179-3, hsa-mir-544a, hsa-mir-1322, hsa-mir-602, hsa-mir-507, hsa-mir-378i, hsa-mir-422a, hsa-mir-362, hsa-let-7b, hsa-mir-1236, hsa-mir-378d-2, hsa-mir-1234, hsa-mir-28,
hsa-mir-766, hsa-mir-410, hsa-mir-409, hsa-mir-33b, hsa-let-7e, hsa-mir-548d-1, hsa-mir-200c, hsa-mir-376c, hsa-mir-433, hsa-mir-370, hsa-mir-20a, hsa-mir-124-2, hsa-mir-3130-2, hsa-mir-922, hsa-mir-377, hsa-mir-523, hsa-mir-513a-2, hsa-mir-633, hsa-mir-497, hsa-mir-1271, hsa-mir-30c-2, hsa-mir-181a-1, hsa-mir-298, hsa-mir-183, hsa-let-7a-1,
hsa-mir-217, hsa-mir-147a, hsa-mir-23b, hsa-mir-134, hsa-mir-1302-6, hsa-mir-122, hsa-mir-668, hsa-mir-935, hsa-mir-196a-1, hsa-mir-302d, hsa-mir-367, hsa-mir-383, hsa-mir-548a-1, hsa-mir-663b, hsa-mir-617, hsa-mir-204, hsa-mir-27a, hsa-mir-514a-2, hsa-mir-512-2, hsa-mir-205, hsa-mir-4306, hsa-mir-1-2, hsa-mir-200a, hsa-mir-663a, hsa-mir-3940,
hsa-mir-767, hsa-mir-376b, hsa-mir-519a-1, hsa-mir-339, hsa-mir-190a, hsa-mir-591, hsa-mir-544b, hsa-mir-32, hsa-mir-621, hsa-mir-499b, hsa-mir-518e, hsa-mir-765, hsa-mir-221, hsa-mir-636, hsa-mir-941-4, hsa-mir-517c, hsa-mir-1227, hsa-mir-92a-2, hsa-mir-1256, hsa-mir-599, hsa-mir-519d, hsa-mir-601, hsa-mir-152, hsa-mir-632, hsa-mir-1245a,
hsa-mir-187, hsa-mir-589, hsa-mir-1233-1, hsa-mir-361, hsa-mir-526a-2, hsa-mir-328, hsa-mir-1231, hsa-mir-423, hsa-mir-19a, hsa-mir-103a-1, hsa-mir-181b-1, hsa-mir-1275, hsa-mir-1180, hsa-mir-1181, hsa-mir-662, hsa-mir-3151, hsa-mir-24-2, hsa-mir-33a, hsa-mir-744, hsa-mir-501, hsa-mir-545, hsa-mir-2110, hsa-mir-1285-1, hsa-mir-933, hsa-mir-519a-2,
hsa-mir-27b, hsa-mir-18a, hsa-mir-758, hsa-mir-302b, hsa-mir-1827, hsa-mir-584, hsa-mir-129-2, hsa-mir-125b-2, hsa-mir-200b, hsa-mir-520a, hsa-let-7f-1, hsa-mir-30e, hsa-mir-144, hsa-mir-98, hsa-mir-637, hsa-mir-552, hsa-mir-520f, hsa-mir-320c-2, hsa-mir-125a, hsa-mir-1287, hsa-mir-340, hsa-mir-3130-1, hsa-mir-337, hsa-mir-550a-2, hsa-mir-661,
hsa-mir-495, hsa-mir-657, hsa-mir-3179-2, hsa-mir-374b, hsa-mir-125b-1, hsa-mir-596, hsa-mir-425, hsa-mir-338, hsa-mir-323b, hsa-mir-561, hsa-mir-320b-1, hsa-mir-548c, hsa-mir-29b-2, hsa-mir-1303, hsa-mir-1286, hsa-mir-18b, hsa-mir-483, hsa-mir-150, hsa-mir-431, hsa-mir-1909, hsa-mir-494, hsa-mir-193a, hsa-mir-513c, hsa-mir-708, hsa-mir-181a-2,
hsa-mir-20b, hsa-mir-146b, hsa-mir-625, hsa-mir-647, hsa-mir-99a, hsa-mir-600, hsa-mir-151b, hsa-mir-451a, hsa-mir-518f, hsa-mir-378f, hsa-mir-302e, hsa-mir-30b, hsa-mir-365b, hsa-mir-212, hsa-mir-208b, hsa-mir-301a, hsa-mir-34a, hsa-mir-577, hsa-mir-526a-1, hsa-mir-506, hsa-mir-513a-1, hsa-let-7f-2, hsa-mir-450b, hsa-mir-320d-1, hsa-mir-605,
hsa-mir-381, hsa-mir-760, hsa-mir-1233-2, hsa-mir-137, hsa-mir-519b, hsa-mir-612, hsa-mir-628, hsa-mir-648, hsa-mir-223, hsa-mir-4257, hsa-mir-885, hsa-mir-378a, hsa-mir-335, hsa-mir-941-1, hsa-mir-147b, hsa-mir-512-1, hsa-mir-329-2, hsa-mir-378d-1, hsa-mir-34c, hsa-mir-769, hsa-mir-454, hsa-let-7a-3, hsa-mir-146a, hsa-mir-517a, hsa-mir-1260a,
hsa-mir-100, hsa-mir-105-1, hsa-mir-616, hsa-mir-376a-2, hsa-mir-654, hsa-mir-520d, hsa-mir-103a-2, hsa-mir-551a, hsa-mir-615, hsa-mir-570, hsa-mir-548b, hsa-mir-944, hsa-mir-524, hsa-mir-548a-3, hsa-mir-652, hsa-mir-142, hsa-mir-373, hsa-mir-574, hsa-mir-622, hsa-mir-297, hsa-mir-216b, hsa-mir-19b-2, hsa-mir-302c, hsa-mir-611, hsa-mir-500a,
hsa-mir-127, hsa-mir-1183, hsa-mir-509-2, hsa-mir-92b, hsa-mir-135b, hsa-mir-630, hsa-mir-513b, hsa-mir-571, hsa-mir-133a-2, hsa-mir-197, hsa-mir-128-2, hsa-mir-548a-2, hsa-mir-550b-2, hsa-mir-10b, hsa-mir-1915, hsa-mir-1302-5, hsa-mir-106a, hsa-mir-629, hsa-mir-527, hsa-mir-1285-2, hsa-mir-650, hsa-mir-192, hsa-mir-503, hsa-mir-514a-3, hsa-mir-184,
hsa-mir-449c, hsa-mir-548d-2, hsa-mir-16-2, hsa-mir-129-1, hsa-mir-516b-2, hsa-mir-379, hsa-mir-195, hsa-mir-640, hsa-mir-603, hsa-mir-7-2, hsa-mir-520h, hsa-mir-518a-1, hsa-mir-675, hsa-mir-296, hsa-mir-92a-1, hsa-mir-516b-1
